negative regulation of dopamine receptor signaling pathway
Gallus gallus, Gene Ontology annotations

Any process that stops, prevents, or reduces the frequency, rate or extent of dopamine receptor protein signaling pathway activity. A dopamine receptor signaling pathway is the series of molecular signals generated as a consequence of a dopamine receptor binding to one of its physiological ligands.

Identifier: GO:0060160
Synonyms: negative regulation of dopamine receptor signalling pathway
Parent terms: is a negative regulation of G protein-coupled receptor signaling pathway; is a regulation of dopamine receptor signaling pathway
Regulates: negatively regulates G protein-coupled dopamine receptor signaling pathway
Aspect: biological process
Evidence codes: IEA electronic annotation

Genes annotated directly (3):
- PALM (paralemmin): involved in, IEA
- PRKCA (protein kinase C alpha): involved in, IEA
- PRKCB (protein kinase C beta): involved in, IEA
